regulation of pH
Xenopus laevis, Gene Ontology annotations

Any process involved in the maintenance of an internal equilibrium of hydrogen ions, thereby modulating the internal pH, within an organism or cell.

Identifier: GO:0006885
Synonyms: hydrogen ion homeostasis
Parent terms: is a monoatomic cation homeostasis; is a biological regulation
Child terms with annotated genes: regulation of intracellular pH (3)
Aspect: biological process
Evidence codes: IEA electronic annotation

Genes annotated directly: acts upstream of or within, IEA (10):
- slc9a8.S (solute carrier family 9 member 8 S homeolog)
- slc9a7.S (solute carrier family 9 member A7 S homeolog)
- slc9a9.L (solute carrier family 9, subfamily A (NHE9, cation proton antiporter 9), member 9 L homeolog)
- slc9a7.L (solute carrier family 9 member A7 L homeolog)
- slc9a5.L (solute carrier family 9 member A5 L homeolog)
- slc9a1.S (solute carrier family 9 member 1 S homeolog)
- slc9a4.S (solute carrier family 9 member A4 S homeolog)
- slc9a1.L (solute carrier family 9 member 1 L homeolog)
- slc9a4.L (solute carrier family 9 member A4 L homeolog)
- slc9a6.L (solute carrier family 9, subfamily A (NHE6, cation proton antiporter 6), member 6 L homeolog)

Further genes annotated to more specific terms (3):
cftr.L slc7a11.S slc7a11.L
